Organism: Homo sapiens
Source: Harmonizome dataset GeneRIF Biological Term Annotations
Set type: biological term
Association: gene-biological term associations from literature-supported statements describing functions of genes
Measurement: association by literature curation

Genes (126):
- ACE2 (angiotensin converting enzyme 2)
- ADAMTS1 (ADAM metallopeptidase with thrombospondin type 1 motif 1)
- ARHGDIA (Rho GDP dissociation inhibitor alpha)
- ARSA (arylsulfatase A)
- ATP6AP2 (ATPase H+ transporting accessory protein 2)
- ATP6V0A2 (ATPase H+ transporting V0 subunit a2)
- BCL6 (BCL6 transcription repressor)
- CALR (calreticulin)
- CASP3 (caspase 3)
- CCL11 (C-C motif chemokine ligand 11)
- CCL2 (C-C motif chemokine ligand 2)
- CCL24 (C-C motif chemokine ligand 24)
- CCL26 (C-C motif chemokine ligand 26)
- CCN1 (cellular communication network factor 1)
- CCR2 (C-C motif chemokine receptor 2)
- CD14 (CD14 molecule)
- CD1C (CD1c molecule)
- CD209 (CD209 molecule)
- CD274 (CD274 molecule)
- CD44 (CD44 molecule (IN blood group))
- CD82 (CD82 molecule)
- CDKN1C (cyclin dependent kinase inhibitor 1C)
- CEACAM1 (CEA cell adhesion molecule 1)
- CGA (glycoprotein hormones, alpha polypeptide)
- CGB3 (chorionic gonadotropin subunit beta 3)
- CRH (corticotropin releasing hormone)
- CSF1 (colony stimulating factor 1)
- CSF2 (colony stimulating factor 2)
- CSF3 (colony stimulating factor 3)
- CTSE (cathepsin E)
- CXCL12 (C-X-C motif chemokine ligand 12)
- CXCL13 (C-X-C motif chemokine ligand 13)
- CXCL8 (C-X-C motif chemokine ligand 8)
- CXCR2 (C-X-C motif chemokine receptor 2)
- CXCR4 (C-X-C motif chemokine receptor 4)
- EBAG9 (estrogen receptor binding site associated antigen 9)
- ENG (endoglin)
- EPO (erythropoietin)
- EZH2 (enhancer of zeste 2 polycomb repressive complex 2 subunit)
- F3 (coagulation factor III, tissue factor)
- FAAH (fatty acid amide hydrolase)
- FASLG (Fas ligand)
- GDF15 (growth differentiation factor 15)
- GJA5 (gap junction protein alpha 5)
- GNLY (granulysin)
- HIF1A (hypoxia inducible factor 1 subunit alpha)
- HLA-C (major histocompatibility complex, class I, C)
- HLA-G (major histocompatibility complex, class I, G)
- HMOX1 (heme oxygenase 1)
- HOXA10 (homeobox A10)
- HSP90B1 (heat shock protein 90 beta family member 1)
- HTRA3 (HtrA serine peptidase 3)
- ICAM1 (intercellular adhesion molecule 1)
- IDO1 (indoleamine 2,3-dioxygenase 1)
- IFNG (interferon gamma)
- IGF1 (insulin like growth factor 1)
- IL10 (interleukin 10)
- IL11 (interleukin 11)
- IL11RA (interleukin 11 receptor subunit alpha)
- IL15 (interleukin 15)
- IL1B (interleukin 1 beta)
- IL22 (interleukin 22)
- IL25 (interleukin 25)
- IL33 (interleukin 33)
- IL6 (interleukin 6)
- ITGAE (integrin subunit alpha E)
- ITGAX (integrin subunit alpha X)
- ITGB1 (integrin subunit beta 1)
- KIR2DL3 (killer cell immunoglobulin like receptor, two Ig domains and long cytoplasmic tail 3)
- KIR2DS1 (killer cell immunoglobulin like receptor, two Ig domains and short cytoplasmic tail 1)
- KISS1 (KiSS-1 metastasis suppressor)
- KLF12 (KLF transcription factor 12)
- KLRC1 (killer cell lectin like receptor C1)
- LGALS1 (galectin 1)
- LGALS13 (galectin 13)
- LIFR (LIF receptor subunit alpha)
- LILRB1 (leukocyte immunoglobulin like receptor B1)
- LRP1 (LDL receptor related protein 1)
- LVRN (laeverin)
- MITF (melanocyte inducing transcription factor)
- MMP1 (matrix metallopeptidase 1)
- MMP2 (matrix metallopeptidase 2)
- MMP9 (matrix metallopeptidase 9)
- MRC1 (mannose receptor C-type 1)
- MT3 (metallothionein 3)
- MUC1 (mucin 1, cell surface associated)
- MYC (MYC proto-oncogene, bHLH transcription factor)
- NCAM1 (neural cell adhesion molecule 1)
- NCR1 (natural cytotoxicity triggering receptor 1)
- NCR2 (natural cytotoxicity triggering receptor 2)
- NCR3 (natural cytotoxicity triggering receptor 3)
- NEWENTRY
- NRP1 (neuropilin 1)
- NRP2 (neuropilin 2)
- PAEP (progestagen associated endometrial protein)
- PDCD1 (programmed cell death 1)
- PDCD1LG2 (programmed cell death 1 ligand 2)
- PGR (progesterone receptor)
- PLA2G7 (phospholipase A2 group VII)
- PRF1 (perforin 1)
- PROK1 (prokineticin 1)
- PTGS2 (prostaglandin-endoperoxide synthase 2)
- PTK2 (protein tyrosine kinase 2)
- RAPGEF4 (Rap guanine nucleotide exchange factor 4)
- REN (renin)
- RLN1 (relaxin 1)
- RXFP1 (relaxin family peptide receptor 1)
- SFRP4 (secreted frizzled related protein 4)
- SFTPA1 (surfactant protein A1)
- SMARCD3 (SWI/SNF related BAF chromatin remodeling complex subunit D3)
- SP1 (Sp1 transcription factor)
- SPP1 (secreted phosphoprotein 1)
- STAT3 (signal transducer and activator of transcription 3)
- TBXT (T-box transcription factor T)
- TEAD1 (TEA domain transcription factor 1)
- TGFB1 (transforming growth factor beta 1)
- THBS1 (thrombospondin 1)
- TLR3 (toll like receptor 3)
- TLR4 (toll like receptor 4)
- TNF (tumor necrosis factor)
- TNFRSF6B (TNF receptor superfamily member 6b)
- TNFSF13B (TNF superfamily member 13b)
- TP53 (tumor protein p53)
- TSLP (thymic stromal lymphopoietin)
- VEGFA (vascular endothelial growth factor A)
- VEGFC (vascular endothelial growth factor C)

Gene list: decidual
